Organism: Bos taurus
Source: Gene Ontology annotations
Aspect: biological process
Evidence codes: IBA biological aspect of ancestor; IEA electronic annotation; ISS sequence or structural similarity

Genes annotated directly (2):
- CRH (corticotropin releasing hormone): involved in, ISS; IBA
- CRHR1 (corticotropin releasing hormone receptor 1): involved in, IEA

GO term: positive regulation of corticotropin secretion
Any process that activates or increases the frequency, rate or extent of the regulated release of corticotropin hormone from a cell.
Identifier: GO:0051461
Synonyms: positive regulation of ACTH secretion; positive regulation of adrenocorticotropic hormone secretion; positive regulation of adrenocorticotropin secretion; positive regulation of adrenotropic hormone secretion; positive regulation of adrenotropin secretion; positive regulation of corticotropic hormone secretion
Parent terms: is a positive regulation of multicellular organismal process; is a regulation of corticotropin secretion; is a positive regulation of peptide hormone secretion
Regulates: positively regulates corticotropin secretion
